PID_ECADHERIN_STABILIZATION_PATHWAY
Rattus norvegicus, MSigDB C2, Enrichment Map gene sets

Note: members projected from human orthologs

Genes (36):
Epha2, Nck1, Git1, Egf, Zyx, Nckap1, Afdn, Stx4, Hgf, Aqp5, Vasp, Myo6, Enah, Rhoa, Abi1, Exoc3, Myl2, Actn1, Kifc3, Arf6, Ctnna1, Lima1, Nectin2, Aqp3, Diaph1,
Ctnnd1, Mgat3, Ctnnb1, Lpp, Met, Pip5k1c, Igf1r, Vcl, Efna1, Cdh1, Egfr
